Gene list: mir198
Organism: Homo sapiens
Source: Harmonizome dataset GeneRIF Biological Term Annotations
Set type: biological term
Association: gene-biological term associations from literature-supported statements describing functions of genes
Measurement: association by literature curation

Genes (8):
FGFR1, FSTL1, MIR638, MIR198, MET, HGF, BIRC7, MIR146A
